GO term: intermediate mesodermal cell differentiation
Species: Gallus gallus
Database: Gene Ontology annotations
Description: The process in which a relatively unspecialized cell acquires specialized features of an intermediate mesoderm cell.
Identifier: GO:0048392
Synonyms: intermediate mesoderm cell differentiation
Parent terms: is a mesodermal cell differentiation; part of intermediate mesoderm formation
Aspect: biological process
Evidence codes: IEA electronic annotation; NAS non-traceable author statement

Genes annotated directly (1):
- BMP4 (bone morphogenetic protein 4): involved in, NAS PMID:10021330; IEA
